neuron-glial cell signaling (GO:0150099)
Homo sapiens, miEAA, GO Annotations indirect mature

microRNAs (19):
hsa-miR-20a-5p, hsa-miR-106b-5p, hsa-miR-557, hsa-miR-144-5p, hsa-miR-34c-5p, hsa-miR-484, hsa-miR-124-3p, hsa-miR-20b-5p, hsa-miR-93-5p, hsa-miR-507, hsa-miR-26b-5p, hsa-miR-599, hsa-miR-519d-3p, hsa-miR-335-5p, hsa-miR-450b-5p, hsa-miR-10b-5p, hsa-miR-129-5p, hsa-miR-3680-3p, hsa-miR-17-5p
